# PMC9019091-41467 2022 29577 MOESM8 ESM.xlsx-GP2 proteins-GP2 Down-Regulated Proteins

Organism: Homo sapiens
Source: Enrichr library Rummagene signatures
Set type: gene sets mined from supplementary tables of open-access papers
Resource: https://rummagene.com/

Labelled down (261):
ABI3BP ACAP1 ADAMTSL4 AEBP1 AHSG ANAPC5 ANGPTL2 ANGPTL4 AP5S1 APOA1 APOA2 APOC1 APOC3 APOE APOF APOH APOL1 APOL2 APOM BCAT1 BCHE BPTF BTF3 C1QA C1QB
C1QC C1QTNF5 C1R C1RL C1S C2 C3 C4BPA C5 C6 C7 C8A C8B C8G C9 CCDC80 CCDC90B CCN2 CD163 CD209 CD44 CD55 CD5L CDKAL1 CEACAM1
CEACAM5 CEACAM6 CEACAM7 CFB CFH CFI CLEC11A CLEC3B CLU CNNM3 COL14A1 COL1A2 COL2A1 COL3A1 COL5A1 COL8A1 CP CPB2 CPN1 CPN2 CRP CTHRC1 CTSG CTTNBP2 DCN
DDX20 DDX51 DOK3 DPT ECM1 ECM2 EFEMP1 EFEMP2 EIF4E3 ELN EMILIN1 EMILIN2 EPX ERGIC3 F10 F11 F13A1 F13B F2 F5 F7 FAP FBLN1 FBLN2 FBLN5
FBLN7 FBN1 FCGR2A FCGR2B FCGR2C FCN1 FCN2 FETUB FGA FGB FGG FILIP1L FMNL1 FMOD FN1 FOLR2 FOLR3 FRZB FSTL1 FTL GNL2 HABP2 HP HPR HPX
HRG HTRA1 IFT22 IFT27 IGF2 IGFALS IGFBP3 IGLL1 IGLL5 IL1RAP IL5RA INHBC INHBE IRAK4 ISLR ITGA11 ITGA2B ITGAM ITIH2 ITIH4 KIAA0930 KNG1 LBP LCAT LGALS9
LGALS9B LGALS9C LOX LOXL2 LTBP1 LTBP2 LTBP3 LTBP4 LTF LUM MASP1 MASP2 MBL2 MFRP MFSD1 MICAL2 MMP2 MMP9 MMRN1 MPO MS4A6A MS4A6E MSR1 MST1 MST1L
MVK MXRA8 MYO1F MZB1 NAIP NAT14 NBEAL1 NDST1 NEB NIP7 OAF OLFM4 OLFML1 OLFML3 ORM1 ORM2 OTUD7B P3H3 P3H4 PCOLCE PGLYRP2 PLG PLTP PON1 POSTN
PRELP PSG1 PSG3 PSG4 PSG6 PSG7 PSG8 PSG9 PSME4 PTGIS PTX3 QSOX1 RCN3 RNASE2 RNASE3 RNASEH2B RTN2 RUNX1 SAA1 SAA2 SDC2 SEC11C SERPINA1 SERPINA3 SERPINE1
SERPINF1 SERPINF2 SERPING1 SIGLEC1 SIGLEC24P SIGLECL1 SLC2A14 SLC2A3 SLC4A2 SLC7A5 SLFN12 SLFN12L SLPI SQSTM1 SRPX2 SSC5D SULF1 TBC1D10B TF TGFB2 TGFBI THBS2 THBS3 TIMP1 TNC
TNXA TNXB TUBB1 VCAN VMA21 VNN1 VPS54 VSIG4 VTN WASL ZCCHC8

Study: PMC9019091
